# Lymphoma_Staege08_50genes_DownRegulated_chemoResistant

Organism: Homo sapiens
Source: GeneSigDB
Tissue: Lymphoma
Study organism: Human
Platform: affy_U133A
Source paper: PMID 18400362, Figure4b1

Figure 4b. Identification of differentially expressed genes between L-1236 cells and L-540 cells. DNA-microarray data from L-1236 cells and L-540 cells (two independent experiments) were analyzed by gene set enrichment analysis (GSEA). The top 50 up- and downregulated genes are presented. Down-Regulated Genes

Genes (48):
HIP1R FABP5P11 PSD3 NMU SEL1L3 TOMM20 NF2 HLA-DRB4 MID1IP1 KIF21B IFI16 G0S2 KCNK1 GH1 PON2 PIDD1 UPP1 CD48 CA3 RP11-706O15.7 TNFRSF4 VPS37B SOX5 GDF11 PPP1R16B
ITGAX SFTPB PLG SLC27A2 PRKCZ NEFH CCDC69 TP63 XIST TANC2 ZNF239 SLCO4A1 ARHGEF17 CLEC2D MPDZ ZFP37 TNS3 PLA2G2D FAM110B NADSYN1 LPL CRAT PPIC
